Set: NCIH28
Species: Homo sapiens
Database: Harmonizome dataset CCLE Cell Line Gene Expression Profiles
Description: disease: mesothelioma (pleura primary) (Cell Line Ontology, CLO_0008079)
Set type: cell line
Association: gene-cell line associations by differential expression of gene across cell lines
Measurement: gene expression by microarray

High expression (322):
ADAMTS9-AS1, LOC100287576, KAAG1, NXNL2, DNAH5, ORC4, HMOX1, MACROD2, ZBTB41, SLC3A1, ADAMTS9-AS2, TREX2, GAS2L3, RIF1, SST, CNTN6, DCDC2, SLC17A1, TAAR9, LPA, AGPAT4, GLYAT, EFCAB13, ISCA1, SPMIP10,
NRCAM, LOC146513, CLRN1-AS1, SOFU1, NCS1, CUTC, COX20, KCNJ13, CDC23, OR12D3, IDNK, LOC100507520, LOC100287015, LOC285740, SLC6A6, KRT35, DEFB121, AGPAT4-IT1, FMNL2, EOGT, LOC401317, AK4, UGT1A8, RELN, PARD3,
SAMD11, DDX46, LOC285819, MRRF, BMP10, FAM162A, TATDN2, PPARGC1A, PCDHGC4, MMP27, TRIM32, LOC100506813, PGBD5, DGCR5, COA5, ZNF142, LINC00612, LOC100507201, FBXO30, TIMD4, LOC284395, PPP4R2, LOC100507156, ADORA1, PRPF40A,
PTPN3, TKT, NAA35, KRT25, POFUT4, RAPGEF3, LOC100130815, HNF1B, EFHB, TARS3, ELFN2, TMF1, NPHS2, TSPAN12, STPG2, LMX1A, MRS2, TRAV12-1, PPM1B, TINAG, PFKFB3, EFNA5, COL27A1, C3orf38, DCAF12L1,
KIF2B, TPR, RARRES2, ABCC2, FER1L6-AS1, VAV3, SRGAP1, GPR50, OR8D1, DNAJC25, NTSR2, ARL4C, RFT1, MNS1, CRYAA, EXOC8, TBL1Y, PALS2, SULT1C2, PHB1, NOBOX, RIT1, SLC48A1, TIGD1, CYP27A1,
SLITRK2, OLA1, KIRREL1, MED7, ATP5MC3, KCNJ16, ACTL7A, SPAG9, MORC4, RPE, SLC17A3, SMAD5, ABCC12, CHCHD4, ZNF469, MZT2B, MACF1, RGS17, MIP, CLRN1, TRIML1, KIF9, NQO2, VCAN, KIF12,
LINC00208, PIP4K2A, CUL3, ZRANB3, POLN, SQSTM1, COXFA4L2, CNOT10, IER5L, VWA3B, RAB40B, SLC13A2, ALDOA, MAFG, LOC389332, KANSL3, RTP1, HKDC1, ANXA4, GPR31, RBM22, BNIP3, TRIM52, HINT1, LILRA1,
OR51M1, TREX1, LOC401442, DALRD3, LINC00466, NLN, MBD5, FAM228A, ABCC4, KRTAP17-1, OR1J4, KCP, TMEM95, XRCC5, NCKIPSD, FUT9, RPL13P5, PP12613, HOGA1, CFAP221, BCL9, OPN4, OR2K2, G6PD, SALL1,
TRIM38, NHS, AMELX, MAIP1, LOC100505635, RNF14, REXO1, MITF, AKIRIN2, FAM169BP, TEX22, TEX38, SMYD1, ZNF367, LRP2, HEMK1, GCKR, ADAM29, SLC46A2, LMNTD1, RAD23B, LBX1, SCTR, OXT, CXXC5,
ACMSD, LOC100507403, GALNT14, GAB4, PSAP, DUSP23, TRNT1, RBSN, GRIN3A, GPHB5, NEFL, IP6K1, D21S2088E, ZMAT2, TTC28-AS1, MTMR10, ZSCAN20, OR1A2, ATP1A4, OR1G1, TRAV8-1, CREB5, PNLDC1, LINC00330, ATP5MC1,
MECP2, DDX42, NPBWR2, RNF20, GCLM, OGDHL, SEL1L2, SOX3, OR3A3, FARP1, MASP2, SH2D4B, PTGR1, ZBED10P, OR7C1, GPRIN1, NT5C1A, CA12, CRYZ, DNM2, SHISA6, THUMPD3, LOC100506358, IQCK, GPRC5C,
MIOX, ARHGEF28, ADAM20, ISM1, NOTCH1, SYNJ2, IMPA2, NODAL, GH2, WDR73, CRYGB, KANSL1L, UXS1, UBA3, AGFG1, UTP25, TBXAS1, USP29, KBTBD11, IL27, LINGO3, STAB1, ENTREP2, SULT1A1, ARRDC3,
FBXO38, SLC24A2, HHATL, NDUFS1, SIRT7, LHX2, WFDC11, EGLN1, H2BC1, ERVV-1, PCBP1-AS1, IQCF4P, RNPC3, MGAT4B, AKR1B10, APPL1, LOC283194, RHD, CCDC150, FAM135B, PDZD9, CACNB4

Low expression (158):
UBR4, KHDRBS2, MFSD1, CTNNB1, TMED10, RAB2B, FYTTD1, HSPBAP1, CCS, ERG28, SUSD6, MRFAP1L1, TMEM50B, EAPP, PHYKPL, DNAJC16, LOC93622, TRAPPC6B, STX12, ANKRD13A, CDC37L1, MIB2, SENP2, SS18, ELMOD2,
PORCN, ACTR10, MMACHC, SIRAL2, SIRT2, FBXO33, CCDC126, COMMD1, MAP4K5, SIDT2, SPCS3, NUCB2, GCAT, CD1D, SLC39A9, RERE, KCNA7, KIAA0586, LCOR, SCN3A, C12orf43, AREL1, TTLL5, TBL3, TECPR1,
FKBP14, PPP2R5C, ATP6V1G3, LIMA1, MTHFSD, ITPKC, INTS12, TMEM168, ABHD10, SCPEP1, SYVN1, OSTC, OR10H1, STARD10, SNX18, FAM91A1, CPEB4, CENPC, ERC2-IT1, VTI1B, H1-0, B3GNT1, G3BP2, MACROD1, TMED1,
ZNRD2, SRPRB, DFFB, ZNF593, CHIC2, ICMT, BPI, KBTBD7, PRCP, DNMBP, TAF12, FBXW7, GFUS, DNAJB11, RTRAF, GNE, LOC643733, ZNF688, NIPAL3, PRMT9, IL20, RABAC1, NAGA, RDH11, STRN3,
MXD1, UBE2D3, PEDS1, INO80C, HTR3B, PITHD1, METTL4, SLC50A1, BOLA1, SNW1, ATPAF2, KMT5B, HMGCL, ENKD1, UBE2L6, CREB3L2, MRPL52, KIDINS220, CALM1, DTX2, DNASE2, ATG14, SSU72, MRPL49, MARCHF2,
RCAN1, CDK2AP2, CTH, PRRT3, POLR3GL, FBXO31, PLEKHM2, NYAP2, ACSF2, TSPAN13, SCFD1, PCMTD2, TEX14, PER3P1, ALDH6A1, FBXO42, IFI6, IL3, FUT8, ZCCHC17, ZFTRAF1, IFI30, NCOA3, SEPSECS, ARL2,
PEX1, GLRA1, PTPMT1, MAX, SCARB1, HYOU1, SLC39A4, GMDS
